PMC7310287-12964 2020 604 MOESM3 ESM.xlsx-FBXL6 And MYCtargets-DANG MYC TARGETS UP
Homo sapiens, Enrichr library Rummagene signatures

Study: PMC7310287
Set type: gene sets mined from supplementary tables of open-access papers
Resource: https://rummagene.com/

Labelled up (77):
- AKAP1 (A-kinase anchoring protein 1)
- APEX1 (apurinic/apyrimidinic endodeoxyribonuclease 1)
- BAX (BCL2 associated X, apoptosis regulator)
- CCNB1 (cyclin B1)
- CCT5 (chaperonin containing TCP1 subunit 5)
- CDC25A (cell division cycle 25A)
- CEBPZ (CCAAT enhancer binding protein zeta)
- CKS2 (CDC28 protein kinase regulatory subunit 2)
- CSTB (cystatin B)
- DDX18 (DEAD-box helicase 18)
- DDX5 (DEAD-box helicase 5)
- DPY30 (dpy-30 histone methyltransferase complex regulatory subunit)
- EIF3C (eukaryotic translation initiation factor 3 subunit C)
- EIF3CL (eukaryotic translation initiation factor 3 subunit C like)
- EMP1 (epithelial membrane protein 1)
- EXOSC8 (exosome component 8)
- GAPDH (glyceraldehyde-3-phosphate dehydrogenase)
- GNL3 (G protein nucleolar 3)
- HMGA1 (high mobility group AT-hook 1)
- HSPA4 (heat shock protein family A (Hsp70) member 4)
- HSPD1 (heat shock protein family D (Hsp60) member 1)
- HSPE1 (heat shock protein family E (Hsp10) member 1)
- ID2 (inhibitor of DNA binding 2)
- IMPA2 (inositol monophosphatase 2)
- IRF9 (interferon regulatory factor 9)
- METTL1 (methyltransferase 1, tRNA methylguanosine)
- MRTO4 (MRT4 homolog, ribosome maturation factor)
- MTHFD1 (methylenetetrahydrofolate dehydrogenase, cyclohydrolase and formyltetrahydrofolate synthetase 1)
- NBN (nibrin)
- NME1 (NME/NM23 nucleoside diphosphate kinase 1)
- NME1-NME2 (NME1-NME2 readthrough)
- NME2 (NME/NM23 nucleoside diphosphate kinase 2)
- NME2P1 (NME2 pseudogene 1)
- NPM1 (nucleophosmin 1)
- NUCLEOLIN (nucleolin multifunctional protein)
- PA2G4 (proliferation-associated 2G4)
- PHB1 (prohibitin 1)
- PINK1 (PTEN induced kinase 1)
- PPIA (peptidylprolyl isomerase A)
- PPID (peptidylprolyl isomerase D)
- PSMB1 (proteasome 20S subunit beta 1)
- PSMG1 (proteasome assembly chaperone 1)
- PYCR1 (pyrroline-5-carboxylate reductase 1)
- RCC1 (regulator of chromosome condensation 1)
- RFC2 (replication factor C subunit 2)
- RPL13 (ribosomal protein L13)
- RPL19 (ribosomal protein L19)
- RPL22 (ribosomal protein L22)
- RPL26 (ribosomal protein L26)
- RPL26L1 (ribosomal protein L26 like 1)
- RPL27 (ribosomal protein L27)
- RPL27A (ribosomal protein L27a)
- RPL3 (ribosomal protein L3)
- RPL32 (ribosomal protein L32)
- RPL5 (ribosomal protein L5)
- RPL9 (ribosomal protein L9)
- RPS13 (ribosomal protein S13)
- RPS16 (ribosomal protein S16)
- RPS17 (ribosomal protein S17)
- RPS19 (ribosomal protein S19)
- RPS20 (ribosomal protein S20)
- RPS5 (ribosomal protein S5)
- SHMT1 (serine hydroxymethyltransferase 1)
- SMN1 (survival of motor neuron 1, telomeric)
- SMN2 (survival of motor neuron 2, centromeric)
- SNRPB (small nuclear ribonucleoprotein polypeptides B and B1)
- SNRPD3 (small nuclear ribonucleoprotein D3 polypeptide)
- SRM (spermidine synthase)
- SRSF1 (serine and arginine rich splicing factor 1)
- SRSF7 (serine and arginine rich splicing factor 7)
- SURF6 (surfeit 6)
- TOP1 (DNA topoisomerase I)
- TP53 (tumor protein p53)
- TXN (thioredoxin)
- UBE2C (ubiquitin conjugating enzyme E2 C)
- UXT (ubiquitously expressed prefoldin like chaperone)
- YBX3 (Y-box binding protein 3)
